ZBED1 (zinc finger BED-type containing 1)
Homo sapiens, ChEA3 tissue library, cervix

Content: genes co-expressed with the factor in samples of this tissue

Co-expressed genes (300):
TUBA8, EEF1DP4, SNAPC5P1, IRX1, OR2A14, KRT8P33, PPP1R9B, SLC12A5, CACNB2, GRAMD1A, GAL3ST2, KRT8P47, AK1, OR5G4P, PLIN4, TMEM139, ACTG1P3, DEXI, THAP3, LMAN1L, CCL21, PPP2R2B, RIPOR1, SPNS1, ADGRD1,
POLDIP2, RAB3A, ZNF676, RITA1, TEX14BP, CPLX3, HSD11B2, NAA60, RP11-274B21.3, CFAP410, ZBTB46, PYY2, HOXD3, BAHD1, ZNF710, ZNF593, RBAK-RBAKDN, OR8T1P, SULT1A2, CTD-2575K13.6, RAP1GAP2, YPEL3, ZNF205, DLG2, FOXL2,
SIX5, TJP3, SERPINH1, TEN1, GFER, MYG1, PAX9, TINCR, ASMTL, PRPF31, AMPD2, NOL12, STUB1, GRAMD4P8, ISL2, GPS2, DAGLA, CHRM1, HOXA6, RP11-134G8.6, ADAM21, ALDOB, SLC39A12, HOXB7, KCTD21,
NPY2R, KRT8P46, LZTS2, E2F4, TEKT4, CTB-75G16.1, TSSK2, MMRN2, SLC25A1P5, ENPP7P14, GCOM1, BEND3P3, ZPR1P1, PINK1, C16orf46, ZBTB45, SKOR1, OVCA2, ALX3, ZNF316, L3MBTL2, ZP3RP, EHMT2, MYL6B, NRG2,
SLC25A18, SPDEF, MRPS2, RP4-777O23.3, ILK, PZP2P, C14orf93, RCN1P2, BCL7C, GALNT11, KCTD14, SPDYE12, OR2A12, CSPG4, LA16C-60H5.7, ST7, EIF4ENIF1, OFD1P6Y, RPL13AP25, LYPD3, NUDT14, GRAMD2B, SUV39H1, ESRRAP2, CHIA,
CSPG4P13, MAZ, SLC7A4, CBR3, SMPDL3B, EOLA1, PRR4, VEPH1, AP000347.4, SVIL2P, DTX4, CD101, SCGB2A2, PRPH, CYP4F12, RP11-343C2.9, VPS51, AP000304.12, AC011999.1, MBLAC1, ANTXRL, RP11-574K11.31, LMNTD2, RP11-322E11.6, GDPD3,
ZNF57, KCNE2, C1QTNF3-AMACR, ZFTA, SERGEF, CLEC3B, PDXDC1, FOXD3, AGAP12P, ALPG, CH17-478G19.2, RIOX1, CARHSP1, BEND3P1, KRTAP5-2, LIAT1, CDIPTOSP, ACAA1, ISL1, CTD-2574D22.6, ZNF629, NEURL4, PCBP2P1, RPL32P9, RP11-795F19.5,
KDM8, RP11-307N16.6, C14orf180, DNMT3L, IMPDH1P10, VPS11, TGFBR3L, NRN1L, JMJD8, RPL23AP51, OAZ2, SMCO4, CROCCP2, RP11-195F19.5, RFPL1, RP11-6B6.3, U47924.6, RNF126, CTC-250P20.2, RP1-302G2.5, GOLGA2P8, STRIP1, LBX2, DIRC3, TEN1-CDK3,
CXXC1, CTD-2576F9.1, ATE1OSP, RP11-309L24.4, SMIM10L2B, TBX3, MYCL, ST6GALNAC6, FAM135B, PLAC9, PPIEL, AC025263.3, LRRC37A6P, RAB40AL, KCNK4, SETMAR, XXBAC-B33L19.15, RP11-123K3.4, XXBAC-BPG32J3.20, CDK3, AC093724.2, TTLL1, SIGLEC16, RAB40A, CCDC150P1,
RPL13, PHF24, FXYD1, RP11-402G3.3, PTCHD3P1, HOXA10, RP11-343C2.7, CALCB, MARCHF8, RP11-464D20.2, RP3-465N24.5, RP11-96C23.11, SSPOP, RP11-119F19.4, AP002884.2, PRR13P1, SLC1A7, TTC36, NUPR2, AC213203.1, TSPEAR, KCTD1, SPATA20P1, RP3-391O22.3, GPR146,
RP11-690I21.3, MUC3A, ARL6IP4, NKAPP1, ZNF275, ACKR5, AGT, KIF28P, EDN3, RP11-392E22.5, RP11-403P17.5, FBXL22, LGI4, RCL1, FAM86KP, CH17-385C13.2, LRCOL1, MLYCD, TMEM61, ANKFN1, RP11-81A22.5, DFFBP1, RP11-23J9.6, TRIOBP, CAVIN2,
CD177, CTD-2207L17.1, APOD, RP11-23J9.7, CFAP99, XXBAC-BPG181B23.6, RP11-402G3.5, CH507-9B2.2, RPTN, NR2E3, ORAI3, ADAM20P1, DRC11L, BLID, RP11-572F4.1, AC009120.3, IGHEP2, CD99P1, MYBPC1, ABCB1, ABHD16A, RP11-74M13.5, RP11-686G8.1, KCNJ10, ERICH6
